Organism: Homo sapiens
Source: Enrichr library PFOCR Pathways 2023
Set type: genes read from a pathway figure of a published paper
Resource: https://pfocr.wikipathways.org/

Genes (73):
RNF213, TMEM158, RNF183, ITGB4, HMGCR, TIMP3, NEFH, TGFBR1, SFRP1, NOX4, EREG, SYTL2, CXCL1, SPHK1, ZNF606, PDLIM7, SYNE2, ADAMTS9, RAP1GAP, MGMT, ABCA1, EBPL, MMP9, GPR179, HS3ST2,
TRIM16L, HPGD, SAA1, ZFP606, TROAP, ACSL3, CTNND2, FGF2, CFTR, UTY, DPYSL3, NEFM, ICAM1, HBEGF, BRK1, CLU, HLA-DPB1, CLEC18A, GPRIN2, SAA2, EDNRA, FGF13, NTF3, CCN5, F2RL2,
PLAU, TPM1, ANK3, MAGI2, ADAM19, CLEC18B, BCL2, EFNB1, POSTN, ARG2, GLIPR2, PTN, VEGFC, CSMD2, DOP1B, CP, ZNRD2, MMP7, NOTCH2, PRKCD, E2F1, CRLF1, MET

Set: PMC5094751 F12
Study: PMC5094751
